GO term: inositol hexakisphosphate binding
Species: Homo sapiens
Database: Gene Ontology annotations
Description: Binding to inositol hexakisphosphate.
Identifier: GO:0000822
Synonyms: InsP6 binding; IP6 binding
Parent terms: is a anion binding; is a alcohol binding
Aspect: molecular function
Evidence codes: IBA biological aspect of ancestor; IDA direct assay; ISS sequence or structural similarity

Genes annotated directly (4):
- XPR1 (xenotropic and polytropic retrovirus receptor 1): enables, IDA PMID:27080106
- MTOR (mechanistic target of rapamycin kinase): enables, IDA PMID:33158864
- GLE1 (GLE1 RNA export mediator): enables, IBA
- ITPR3 (inositol 1,4,5-trisphosphate receptor type 3): enables, ISS
